GO term: guanine deglycation
Species: Dictyostelium discoideum
Database: Gene Ontology annotations
Description: The removal of a sugar or dicarbonyl from a glycated guanine.
Identifier: GO:0106044
Parent terms: is a DNA repair
Aspect: biological process
Evidence codes: IBA biological aspect of ancestor

Genes annotated directly (1):
- PFP1 (DJ-1/ThiJ/PfpI family protein): involved in, IBA
